Organism: Bos taurus
Source: Gene Ontology annotations
Aspect: biological process
Evidence codes: IBA biological aspect of ancestor

Genes annotated directly (1):
- ATP13A1 (ATPase 13A1): involved in, IBA

GO term: extraction of mislocalized protein from ER membrane
The removal of a mislocalized protein from the endoplasmic reticulum (ER) membrane.
Identifier: GO:0140569
Parent terms: is a extraction of mislocalized protein from membrane
